Organism: Drosophila melanogaster
Source: FlyEnrichr library Anatomy GeneRIF
Set type: genes linked to the term through PubMed papers that mention both

Genes (18):
- abd-A (abdominal A)
- Abd-B (Abdominal B)
- bsk (basket)
- Btk (Bruton tyrosine kinase)
- dia (diaphanous)
- dpp (decapentaplegic)
- eve (even skipped)
- gro (groucho)
- hh (hedgehog)
- kis (kismet)
- lbe (ladybird early)
- mid (midline)
- nej (nejire)
- Ras85D (Ras oncogene at 85D)
- rho (rhomboid)
- RhoGEF2 (Rho guanine nucleotide exchange factor 2)
- Ubx (Ultrabithorax)
- wg (wingless)

Gene set: posterior ectoderm
